# Gait Ataxia

Organism: Homo sapiens
Source: Rat Genome Database disease ontology annotations
Evidence codes: EXP inferred from experiment; IAGP association of genotype and phenotype; ISO sequence orthology

Impairment of the ability to coordinate the movements required for normal ambulation (WALKING) which may result from impairments of motor function or sensory feedback. This condition may be associated with BRAIN DISEASES (including CEREBELLAR DISEASES and BASAL GANGLIA DISEASES); SPINAL CORD DISEASES; or PERIPHERAL NERVOUS SYSTEM DISEASES.

Genes annotated directly (74):
- ADCY5 (adenylate cyclase 5): IAGP from ClinVar PMID:11310626; IAGP from ClinVar PMID:28492532
- ANKRD17 (ankyrin repeat domain 17): IAGP from ClinVar PMID:25741868
- ARSA (arylsulfatase A): IAGP from ClinVar PMID:25741868
- ATM (ATM serine/threonine kinase): IAGP from ClinVar PMID:11889466; IAGP from ClinVar PMID:23807571; IAGP from ClinVar PMID:25741868
- ATP1A3 (ATPase Na+/K+ transporting subunit alpha 3): IAGP from ClinVar; IAGP from ClinVar PMID:14499619; IAGP from ClinVar PMID:15260953; 1 more
- ATP8A2 (ATPase phospholipid transporting 8A2): IAGP from ClinVar PMID:25741868
- ATXN7 (ataxin 7): EXP from CTD PMID:25664129
- CACNA1B (calcium voltage-gated channel subunit alpha1 B): IAGP from ClinVar PMID:25741868
- CACNA1G (calcium voltage-gated channel subunit alpha1 G): IAGP from ClinVar PMID:25741868
- CACNA1H (calcium voltage-gated channel subunit alpha1 H): IAGP from ClinVar PMID:25741868
- CHAT (choline O-acetyltransferase): IAGP from ClinVar PMID:25741868
- CHCHD10 (coiled-coil-helix-coiled-coil-helix domain containing 10): IAGP from ClinVar PMID:24934289
- CHRNB1 (cholinergic receptor nicotinic beta 1 subunit): IAGP from ClinVar PMID:17576681
- COL4A1 (collagen type IV alpha 1 chain): IAGP from ClinVar PMID:23225343
- CTSA (cathepsin A): IAGP from ClinVar PMID:25741868
- CYP27A1 (cytochrome P450 family 27 subfamily A member 1): IAGP from ClinVar PMID:10406988
- DDX3X (DEAD-box helicase 3 X-linked): IAGP from ClinVar; IAGP from ClinVar PMID:27159028
- DES (desmin): IAGP from ClinVar PMID:25741868
- EBF3 (EBF transcription factor 3): IAGP from ClinVar PMID:25741868
- EIF2B5 (eukaryotic translation initiation factor 2B subunit epsilon): IAGP from ClinVar PMID:25741868
- EXT1 (exostosin glycosyltransferase 1): IAGP from ClinVar PMID:10713884
- FA2H (fatty acid 2-hydroxylase): IAGP from ClinVar PMID:15337768
- FRMD5 (FERM domain containing 5): IAGP from ClinVar PMID:25741868
- GCH1 (GTP cyclohydrolase 1): IAGP from ClinVar PMID:15390021
- GRIN2A (glutamate ionotropic receptor NMDA type subunit 2A): IAGP from ClinVar PMID:25741868
- HARS1 (histidyl-tRNA synthetase 1): IAGP from ClinVar PMID:25741868
- HIBCH (3-hydroxyisobutyryl-CoA hydrolase): IAGP from ClinVar PMID:17160907
- IFIH1 (interferon induced with helicase C domain 1): IAGP from ClinVar PMID:25620204
- ITSN1 (intersectin 1): IAGP from ClinVar PMID:25741868
- KBTBD13 (kelch repeat and BTB domain containing 13): IAGP from ClinVar PMID:25741868
- KCNA3 (potassium voltage-gated channel subfamily A member 3): IAGP from ClinVar PMID:25741868
- KCNC3 (potassium voltage-gated channel subfamily C member 3): IAGP from ClinVar PMID:28492532
- KCNQ2 (potassium voltage-gated channel subfamily Q member 2): IAGP from ClinVar PMID:25741868
- KCTD7 (potassium channel tetramerization domain containing 7): IAGP from ClinVar PMID:25741868
- KIF1A (kinesin family member 1A): IAGP from ClinVar PMID:25741868
- LHX2 (LIM homeobox 2): IAGP from ClinVar PMID:25741868
- MAST3 (microtubule associated serine/threonine kinase 3): IAGP from ClinVar PMID:25741868
- MECR (mitochondrial trans-2-enoyl-CoA reductase): IAGP from ClinVar PMID:17576681; IAGP from ClinVar PMID:25741868
- MFSD8 (major facilitator superfamily domain containing 8): IAGP from ClinVar PMID:17564970
- MME (membrane metalloendopeptidase): IAGP from ClinVar PMID:16199547
- MYO7A (myosin VIIA): IAGP from ClinVar PMID:25404053
- MYT1L (myelin transcription factor 1 like): IAGP from ClinVar PMID:25741868
- NPC1 (NPC intracellular cholesterol transporter 1): IAGP from ClinVar PMID:10521290
- NUBPL (NUBP iron-sulfur cluster assembly factor, mitochondrial): IAGP from ClinVar PMID:20818383; IAGP from ClinVar PMID:23553477
- PAFAH1B1 (platelet activating factor acetylhydrolase 1b regulatory subunit 1): IAGP from ClinVar PMID:11115846
- PHACTR1 (phosphatase and actin regulator 1): IAGP from ClinVar PMID:25741868
- PIGG (phosphatidylinositol glycan anchor biosynthesis class G (EMM blood group)): IAGP from ClinVar PMID:25741868
- PLA2G6 (phospholipase A2 group VI): IAGP from ClinVar PMID:16783378
- PNPLA6 (patatin like domain 6, lysophospholipase): IAGP from ClinVar PMID:25033069; IAGP from ClinVar PMID:25741868
- POLG (DNA polymerase gamma, catalytic subunit): IAGP from ClinVar PMID:15477547; IAGP from ClinVar PMID:18546365
- POLR3A (RNA polymerase III subunit A): IAGP from ClinVar PMID:21855841; IAGP from ClinVar PMID:25741868
- PURA (purine rich element binding protein A): IAGP from ClinVar PMID:25741868
- PUS7 (pseudouridine synthase 7): IAGP from ClinVar PMID:25741868
- RAB11A (RAB11A, member RAS oncogene family): IAGP from ClinVar PMID:25741868
- RAB3A (RAB3A, member RAS oncogene family): IAGP from ClinVar PMID:25741868
- RFC1 (replication factor C subunit 1): IAGP from ClinVar PMID:25741868
- RINT1 (RAD50 interactor 1): IAGP from ClinVar PMID:25741868
- RNU4-2 (RNA, U4 small nuclear 2): IAGP from ClinVar PMID:25741868
- ROGDI (rogdi atypical leucine zipper): IAGP from ClinVar PMID:25741868
- SCN2A (sodium voltage-gated channel alpha subunit 2): IAGP from ClinVar PMID:25741868
- SDHA (succinate dehydrogenase complex flavoprotein subunit A): IAGP from ClinVar PMID:20484225; IAGP from ClinVar PMID:25741868
- SLC2A1 (solute carrier family 2 member 1): IAGP from ClinVar PMID:21555602
- SNAPC4 (small nuclear RNA activating complex polypeptide 4): IAGP from ClinVar PMID:36965478
- SPG11 (SPG11 vesicle trafficking associated, spatacsin): IAGP from ClinVar PMID:18079167; IAGP from ClinVar PMID:25741868
- SPG7 (SPG7 matrix AAA peptidase subunit, paraplegin): IAGP from ClinVar PMID:16534102; IAGP from ClinVar PMID:25741868
- SPTBN2 (spectrin beta, non-erythrocytic 2): IAGP from ClinVar PMID:25741868
- STUB1 (STIP1 homology and U-box containing protein 1): IAGP from ClinVar PMID:24719489
- SYNE1 (spectrin repeat containing nuclear envelope protein 1): IAGP from ClinVar PMID:25741868
- TANGO2 (transport and golgi organization 2 homolog): IAGP from ClinVar PMID:25741868
- TUBA1A (tubulin alpha 1a): IAGP from ClinVar PMID:18414213
- UCHL1 (ubiquitin C-terminal hydrolase L1): IAGP from ClinVar PMID:25741868
- VAMP2 (vesicle associated membrane protein 2): IAGP from ClinVar PMID:25741868
- WWOX (WW domain containing oxidoreductase): ISO PMID:17803050
- YARS1 (tyrosyl-tRNA synthetase 1): IAGP from ClinVar PMID:25741868

Genes annotated directly: IAGP from ClinVar (12):
- MED13L (mediator complex subunit 13L)
- ELOVL4 (ELOVL fatty acid elongase 4)
- KCNT1 (potassium sodium-activated channel subfamily T member 1)
- PMPCB (peptidase, mitochondrial processing subunit beta)
- FITM2 (fat storage inducing transmembrane protein 2)
- TCF20 (transcription factor 20)
- DOCK3 (dedicator of cytokinesis 3)
- MBOAT7 (membrane bound acylglycerophosphatidylinositol O-acyltransferase MBOAT7)
- HUWE1 (HECT, UBA and WWE domain containing E3 ubiquitin protein ligase 1)
- STXBP1 (syntaxin binding protein 1)
- TCF4 (transcription factor 4)
- WDR45 (WD repeat domain 45)

Further genes annotated to more specific terms (1):
DHPS

Identifier: DOID:9002563
Synonyms: Ataxia of Gait; Cerebellar Gait; Cerebellar Gait Ataxia; Cerebellar Gait Ataxias; Cerebellar Gaits; Gait Ataxias
Parent terms: is a Ataxia; is a Neurologic Gait Disorders
Child terms with annotated genes: Neurodevelopmental Disorder with Seizures and Speech and Walking Impairment (1)
